# AGAT deficiency

Organism: Homo sapiens
Source: DISEASES (Jensen lab), knowledge channel; confidence from 1 to 5

An amino acid metabolic disorder that has material basis in a mutation in the GATM gene resulting in deficiency of arginine:glycine amidinotransferase which then limits creatine synthesis.

Genes annotated directly (1):
- GATM (glycine amidinotransferase): confidence 5, MedlinePlus

Identifier: DOID:0050712
Synonyms: arginine:glycine amidinotransferase deficiency; CCDS3; cerebral creatine deficiency syndrome 3; creatine deficiency syndrome due to AGAT deficiency; GATM deficiency; L-Arginine:Glycine Aminidotransferase Deficiency
Parent terms: is a autosomal recessive disease; is a cerebral creatine deficiency syndrome; is a intellectual disability; is a Developmental Disabilities; is a speech disorder
